GO term: cellular response to ergosterol
Species: Homo sapiens
Database: Gene Ontology annotations
Description: Any process that results in a change in state or activity of a cell (in terms of movement, secretion, enzyme production, gene expression, etc.) as a result of an ergosterol stimulus.
Identifier: GO:1901625
Parent terms: is a cellular response to sterol; is a cellular response to alcohol
Aspect: biological process
Evidence codes: IDA direct assay

Genes annotated directly (1):
- DYNAP (dynactin associated protein): involved in, IDA PMID:20978158
